# 1700047I17Rik2

Organism: Mus musculus
Source: miEAA, miRTarBase mature

microRNAs (4):
- mmu-miR-674-5p
- mmu-miR-3473d
- mmu-miR-1954
- mmu-miR-2136
